PMC9574418-mmc6.xlsx-d28 K01 Vs WT up-ENSEMBL Id
Homo sapiens, Enrichr library Rummagene signatures

Study: PMC9574418
Set type: gene sets mined from supplementary tables of open-access papers
Resource: https://rummagene.com/

Labelled up (675):
A4GALT, AARSD1, ABCA7, ABHD17A, ABLIM1, ABLIM2, ACAD8, ACAP3, ACHE, ACLY, ACTN2, ACVR2A, ADAP1, ADCY1, ADGRL2, AGAP1, AGFG1, AGPAT4, AGRN, AHCYL1, AHNAK2, AK1, AKAP8L, ALDH7A1, ALDOC,
AMOTL1, AMOTL2, ANKFY1, ANKRD12, ANKRD28, ANP32A, ANP32CP, ANXA2, ANXA2P2, AP1G1, APBA1, APBB1, APBB3, APC2, APLP2, ARG2, ARHGAP23, ARHGAP28, ARHGDIG, ARHGEF10L, ARHGEF12, ARHGEF2, ARHGEF25, ARHGEF28, ARHGEF40,
ARID4A, ARID5A, ARID5B, ARL4C, ARPC2, ARPIN, ARRB1, ASGR1, ATP13A2, ATP5MC1, ATP5PO, ATP6V1A, ATXN7L2, AUTS2, B3GAT1, B3GNT4, BAIAP2L2, BAIAP3, BASP1, BATF3, BAZ2B, BCL11A, BCL6, BCLAF1, BHLHE41,
BMERB1, BMP8A, BMP8B, BOK, BRD1, BRD4, BRD9, BRF1, BRINP1, BRSK2, BTNL9, C1QL4, C1QTNF4, CA11, CABP7, CACNA2D3, CADM4, CAMK1G, CAMK2B, CAMK2N2, CAMTA1, CAMTA2, CASP3, CBLN2, CBS,
CCDC12, CCDC28B, CCNDBP1, CCR10, CCT6A, CDH11, CDH13, CDH4, CDH7, CDK5R1, CDKN1B, CELF4, CELSR3, CEMIP, CEND1, CHD3, CHD5, CHGB, CHL1, CHRM2, CHRM3, CHRM4, CHST2, CHST8, CIRBP,
CITED2, CKB, CLASP2, CLDN6, CLIC1, CLMP, CLSTN2, CMIP, CNN2, CNTN1, CNTN4, CNTROB, COA7, CORO7, COX7A1, CPSF6, CPXM1, CRACR2B, CREB5, CREG2, CRIP2, CSDC2, CSDE1, CTNND1, CXXC1,
CYBA, CYFIP2, CYGB, CYP2S1, CYSTM1, CYTH2, DAXX, DDA1, DDRGK1, DDX19B, DDX25, DDX41, DENND3, DGCR2, DHRS13, DICER1, DIDO1, DIRAS2, DLGAP4, DNAJB5, DNAJC6, DNMT3A, DOC2B, DOK5, DPF2,
DRAXIN, DSCAM, DTNA, DTNBP1, DTX1, DTX3, DUSP10, DUSP4, DUSP6, EBF1, ECHDC3, ECI1, EEF1A1, EEF1A1P5, EEF1A2, EEF1D, EEF2, EGLN2, EIF3A, EIF3C, EIF3CL, EIF3L, EIF4E2, ELMOD1, EMC10,
ENO2, ENO3, ENSA, ENTR1, EPHA4, EPHA8, EPS15L1, ERGIC3, ESRRB, ESRRG, EZR, FABP3, FAM131A, FAM168A, FAM20C, FAM219A, FAM78B, FAT1, FAT3, FBXO21, FBXO42, FBXO44, FEZ1, FGF12, FILIP1L,
FMNL1, FOXRED1, FRMD4B, FRY, FSD1, FYRD1, GAB2, GAB4, GABRA5, GALNT17, GALNT9, GBP1, GBP2, GBP3, GID8, GLS2, GMIP, GNG3, GNG4, GPAT2, GPAT3, GPC2, GPC6, GPI, GPM6A,
GPR12, GPRIN3, GPX1, GPX3, GREM2, GRIA2, GRIN1, GRM8, GSK3A, GTPBP2, H3-3A, H3-5, HAP1, HDAC5, HEG1, HERC1, HIP1, HMGN2, HNRNPH1, HNRNPH3, HRH3, HRK, HS3ST2, HTR7, ICAM5,
ID2, IER2, IFITM10, IFRD1, IGDCC4, IGFBP5, IGSF3, IL11, IL31RA, ILF3, INPP5J, INTS1, IPO9, IRAK1, IRX1, IRX2, ISYNA1, JAG2, JAM2, JAM3, JPT1, KATNB1, KAZN, KCTD16, KDM5B,
KIF1B, KIF26A, KIF26B, KIRREL3, KLC1, KLC2, KLHL17, KLHL29, KNDC1, KREMEN2, L3MBTL3, LAMB1, LDHA, LDHB, LEFTY2, LGI2, LHFPL6, LHX4, LIMD2, LINGO2, LINGO3, LMO3, LRRC14, LRRC26, LRRC4,
LRRC75B, LRRTM1, LRRTM3, LSM14B, MAF, MAP2K1, MAP4K4, MAP7D1, MAPK8IP1, MARS1, MATK, MAZ, MED24, MED8, MGAT5, MICAL3, MICALL1, MIF, MKRN1, MKRN4P, MN1, MND1, MOAP1, MRPL16, MTMR4,
MYL6, MYO18A, MYO1C, MZT2A, MZT2B, N4BP3, NAB2, NADK, NCAM1, NCAPH2, NCBP3, NCDN, NCOR2, NDRG4, NDUFA10, NDUFS1, NDUFS2, NECAP1, NELL2, NES, NEURL4, NFIA, NFIB, NFIC, NHERF2,
NHP2, NIPAL3, NISCH, NOP53, NOS1, NOVA1, NPAS3, NPY1R, NR2F2, NREP, NRXN3, NSA2, NSG2, NT5DC2, NTAN1, NTM, NTNG2, NTRK3, NUDT14, NWD2, NXPH1, OCIAD1, OGDHL, OPCML, OPN3,
P4HTM, PAICS, PALM, PALM2AKAP2, PAM, PARM1, PATZ1, PCDH7, PCDH9, PCDHA4, PCDHA6, PCDHA8, PCDHGB6, PCGF2, PCM1, PCNX1, PCOLCE, PDE4A, PDE4C, PDXK, PEG10, PELP1, PFDN2, PFKP, PGAM1,
PGAM4, PGD, PHACTR3, PHOX2A, PIAS3, PIGQ, PIGS, PIK3R1, PIK3R2, PINLYP, PIRT, PITPNC1, PITPNM1, PITPNM2, PITPNM3, PIWIL2, PKD1, PLEKHA7, PLEKHB2, PLEKHD1, PLEKHG2, PLPP2, PLXNB2, PNMA2, PODXL2,
POU4F1, POU4F2, PPFIA3, PPFIBP1, PPP1R15A, PPP2R1A, PPP2R5B, PPT1, PRICKLE2, PRKAR1B, PRKG1, PRLHR, PRMT7, PRPF19, PRPH, PRRT2, PRSS12, PSD3, PSMC3, PSMC5, PSPC1, PTGES3L-AARSD1, PTGR1, PTK7, PTP4A1,
PTPN5, PTPRF, PTPRT, PTPRU, PXDN, R3HDM1, RAB11FIP4, RAB30, RAC3, RAP1GAP2, RARB, RASGEF1B, RASGRF1, RBFOX3, RBM39, RBM4, RBMS1, RDH13, RELL2, RELN, RERE, REX1BD, RGMA, RHBDL3, RHOC,
RHOF, RIMBP2, RING1, RIT1, RNASEH2C, RNF152, RNF207, RNF212, RNF40, RNF44, RNMT, ROBO1, RPL28, RPL4, RPTOR, RUBCN, RUNDC3A, RUSC1, RUSF1, RUVBL2, RXRG, SAFB2, SAMD11, SAMD4A, SARS1,
SBK1, SC5D, SCG2, SCN3B, SDK2, SEMA3A, SEMA6A, SEPTIN3, SERINC2, SEZ6L, SFPQ, SH2D3C, SHC1, SHC3, SHISA5, SHISA9, SHOX2, SIGIRR, SLC18A3, SLC25A12, SLC25A23, SLC25A25, SLC33A2, SLC35E2A, SLC35E2B,
SLC44A5, SLC4A10, SLC5A7, SLC6A17, SLC7A1, SLITRK1, SMAD1, SMAP2, SMARCA4, SMARCC2, SMARCD1, SMIM29, SNAP25, SNCB, SNX1, SNX22, SOBP, SON, SORBS1, SORL1, SPATA2L, SPATC1L, SPCS2, SPHK2, SPOCK1,
SPOCK2, SPRED2, SPRED3, SPRY4, SPTAN1, SRA1, SREBF2, ST3GAL1, ST3GAL6, ST6GALNAC5, ST8SIA1, STMN3, STMN4, STMP1, STX1B, SULT4A1, SUSD2, SV2A, SV2B, SYNGAP1, SYNGR1, SYNGR3, SYT17, SYT2, SYT3,
SYT5, TAC1, TACC1, TAF6, TAOK2, TARS1, TCERG1L, TCF7L2, TECR, THOC5, THSD7B, THYN1, TLE2, TMEM132B, TMEM240, TMEM59L, TMOD1, TNNT1, TNRC6A, TOR1B, TPM4, TPPP, TRAF4, TRAF7, TRAP1,
TRIM3, TRIM41, TRIM67, TRIM7, TRIO, TRIOBP, TRMT9B, TRPM2, TSHZ1, TSPAN11, TSTD1, TTC9B, TUFM, UBAP2L, UBE2O, UBR4, UBXN1, UQCRC1, USF1, USP22, USP5, USP54, VAMP2, VAPA, VASP,
VGF, VKORC1, VPS26B, VSTM2L, VSX2, VWA1, VWA5A, WARS1, WBP1L, WDR27, WDR43, WDR86, YBX2, YPEL4, YTHDF3, ZC3HAV1, ZFTA, ZIC2, ZKSCAN1, ZMIZ1, ZMYND11, ZNF496, ZNF618, ZSCAN26, ZZEF1
